PD090621
Homo sapiens, Probes & Drugs

Targets (4):
- OPRM1 (opioid receptor mu 1): cellular pActivity 6.69
- OPRK1 (opioid receptor kappa 1): cellular pActivity 7.09
- OPRD1 (opioid receptor delta 1): biochemical pActivity 5.59; cellular pActivity 5.58
- OPRL1 (opioid related nociceptin receptor 1): cellular pActivity 9.4
